Organism: Mus musculus (genes given as human orthologs)
Source: Harmonizome dataset MPO Gene-Phenotype Associations
Set type: phenotype
Association: gene-phenotype associations from phenotyping studies of knockout mice
Measurement: association by various assays depending on phenotype

Genes (53):
ABCA1 ACVR2A ADRA1B AMHR2 AMPH AR ASPM BCL2L2 CDK4 CLCN2 CLDN11 CNOT7 DHH DMRT1 DMRTC2 DNAJA1 ELMO1 FADS2 FANCL FNDC3A FSHB FSHR FYN GALNT3 GATA4
GBA2 HMGA1 HMGB2 HOXA10 INHA INPP5B KATNAL1 KCNJ6 KIT KLHL10 MAP7 MYBL1 NCOA2 NECTIN2 NPEPPS NR0B1 NR1H2 PLEKHA5 RAD23B RXRB SERPINA5 SIX5 SLC4A2 SOX3 SOX8
SPAG16 TEX14 ZPBP

Gene set: abnormal sertoli cell morphology
any structural anomaly of the supporting cells of the seminiferous tubule epithelium that create the blood-testes barrier and enable spermatogenesis (Mammalian Phenotype Ontology, MP_0002784)
Link: http://www.informatics.jax.org/searches/Phat.cgi?id=MP:0002784
